Phenotype: Osteochondritis dissecans
Organism: Homo sapiens
Source: Human Phenotype Ontology gene annotations
A joint disorder caused by blood deprivation in the subchondral bone causing the subchondral bone to die in a process called avascular necrosis. The bone is then reabsorbed by the body, leaving the articular cartilage it supported prone to damage. The result is fragmentation (dissection) of both cartilage and bone, and the free movement of these osteochondral fragments within the joint space, causing pain and further damage.
Identifier: HP:0010886
Synonyms: Osteochondrosis dissecans
Parent terms: is a Osteochondrosis

Genes with this phenotype in their diseases (6):
- ACAN (aggrecan): short stature and advanced bone age, with or without early-onset osteoarthritis and/or osteochondritis dissecans (OMIM:165800, 1/8)
- COL9A2 (collagen type IX alpha 2 chain): epiphyseal dysplasia, multiple, 2 (OMIM:600204, 1/4)
- LMX1B (LIM homeobox transcription factor 1 beta): Nail-patella syndrome (ORPHA:2614, occasional)
- SMAD3 (SMAD family member 3): Aneurysm-osteoarthritis syndrome (ORPHA:284984, occasional); aneurysm-osteoarthritis syndrome (OMIM:613795, 13/18)
- MMP13 (matrix metallopeptidase 13): metaphyseal chondrodysplasia, Spahr type (OMIM:250400, 1/3)
- ORC1 (origin recognition complex subunit 1): Meier-Gorlin syndrome 1 (OMIM:224690)

Genes in whose patients this phenotype was looked for and not seen (1):
- SMAD2 (SMAD family member 2): Loeys-Dietz syndrome 6 (OMIM:619656, 0/2)
